Gene set: Formation of the ureteric bud
Species: Homo sapiens
Database: Harmonizome dataset Reactome Pathways 2024
Link: https://reactome.org/PathwayBrowser/#/R-HSA-9830674
Set type: pathway
Association: protein-pathway associations from curated pathways
Measurement: association by literature curation

Genes (21):
PAX2 HOXC11 BMP4 ITGB1 ROBO2 ITGA8 GFRA1 SALL1 HOXA11 WNT11 NPNT GDNF FOXC2 FOXC1 SLIT2 HOXD11 SIX1 SIX2 RET EYA1 GREM1
